positive regulation of reactive oxygen species biosynthetic process
Mus musculus, miEAA, miRPathDB GO Biological process mature

microRNAs (2):
- mmu-miR-133b-3p
- mmu-miR-2861
